microRNA set: death domain binding (GO:0070513)
Species: Homo sapiens
Database: miEAA, GO Annotations indirect mature

microRNAs (20):
- hsa-miR-1246
- hsa-miR-1277-5p
- hsa-miR-1295b-3p
- hsa-miR-15a-3p
- hsa-miR-183-5p
- hsa-miR-190a-3p
- hsa-miR-26b-5p
- hsa-miR-30c-2-3p
- hsa-miR-3201
- hsa-miR-335-5p
- hsa-miR-338-3p
- hsa-miR-34a-5p
- hsa-miR-4480
- hsa-miR-4530
- hsa-miR-4717-5p
- hsa-miR-4791
- hsa-miR-5011-5p
- hsa-miR-5704
- hsa-miR-8076
- hsa-miR-922
